Organism: Xenopus tropicalis
Source: Alliance of Genome Resources disease annotations
Evidence codes: IEA electronic annotation

Associated genes (2):
- tgfb1 (transforming growth factor beta 1): marker via orthology, IEA based on TGFB1 (Hsa)
- foxp3 (forkhead box P3): marker via orthology, IEA based on FOXP3 (Hsa)

Further genes annotated to more specific terms (9):
- col1a1 (collagen, type I, alpha 1)
- cxcl2 (C-X-C motif chemokine ligand 2)
- cxcl8a (C-X-C motif chemokine ligand 8a gene 1)
- cxcl8a.2 (C-X-C motif chemokine ligand 8a gene 2)
- cxcl8b.2 (C-X-C motif chemokine ligand 8b gene 2)
- il10 (interleukin 10)
- mhc1-uaa (major histocompatibility complex, class I, UA alpha chain)
- mhc1-uca (major histocompatibility complex, class 1, UC alpha chain)
- tnf (tumor necrosis factor)

Disease: chlamydia
A commensal bacterial infectious disease that is caused by Chlamydia trachomatis.
Identifier: DOID:11263
Synonyms: Chlamydia Infection; chlamydia infections; chlamydial disease; chlamydial Infection; chlamydia trachomatis infectious disease
Parent terms: is a commensal bacterial infectious disease; is a Bacterial Sexually Transmitted Diseases; is a Chlamydiaceae Infections
Child terms with annotated genes: trachoma (9)
